PMC6401405-thnov09p0986s4.xlsx-C-DOWN co-targets-Unnamed 5
Homo sapiens, Enrichr library Rummagene signatures

Study: PMC6401405
Set type: gene sets mined from supplementary tables of open-access papers
Resource: https://rummagene.com/

Labelled down (109):
- AGTPBP1 (ATP/GTP binding carboxypeptidase 1)
- ARHGEF4 (Rho guanine nucleotide exchange factor 4)
- ASTE1 (asteroid structure-specific endonuclease 1)
- ATP8A1 (ATPase phospholipid transporting 8A1)
- BBIP1 (BBSome interacting protein 1)
- BEND3 (BEN domain containing 3)
- BET1 (Bet1 golgi vesicular membrane trafficking protein)
- BICC1 (BicC family RNA binding protein 1)
- BMPR1B (bone morphogenetic protein receptor type 1B)
- BOC (BOC cell adhesion associated, oncogene regulated)
- BORA (BORA aurora kinase A activator)
- BRIP1 (BRCA1 interacting DNA helicase 1)
- CBR4 (carbonyl reductase 4)
- CDC7 (cell division cycle 7)
- CDCA7L (cell division cycle associated 7 like)
- CDH11 (cadherin 11)
- CDH7 (cadherin 7)
- CDKN2C (cyclin dependent kinase inhibitor 2C)
- CDKN3 (cyclin dependent kinase inhibitor 3)
- CENPO (centromere protein O)
- CENPW (centromere protein W)
- CEP152 (centrosomal protein 152)
- CIT (citron rho-interacting serine/threonine kinase)
- CLASP2 (cytoplasmic linker associated protein 2)
- CPNE2 (copine 2)
- CSRNP3 (cysteine and serine rich nuclear protein 3)
- CTBP2 (C-terminal binding protein 2)
- CTSH (cathepsin H)
- DCN (decorin)
- DGKB (diacylglycerol kinase beta)
- DPF1 (double PHD fingers 1)
- DPH6 (diphthamine biosynthesis 6)
- DUSP23 (dual specificity phosphatase 23)
- ENOX1 (ecto-NOX disulfide-thiol exchanger 1)
- ERO1A (endoplasmic reticulum oxidoreductase 1 alpha)
- ESRRG (estrogen related receptor gamma)
- ETAA1 (ETAA1 activator of ATR kinase)
- FADS2 (fatty acid desaturase 2)
- FAT3 (FAT atypical cadherin 3)
- FGF7 (fibroblast growth factor 7)
- FRAS1 (Fraser extracellular matrix complex subunit 1)
- FUT9 (fucosyltransferase 9)
- GAS1 (growth arrest specific 1)
- GPC6 (glypican 6)
- IBTK (inhibitor of Bruton tyrosine kinase)
- INSM2 (INSM transcriptional repressor 2)
- IRX3 (iroquois homeobox 3)
- ISL1 (ISL LIM homeobox 1)
- KCNG1 (potassium voltage-gated channel modifier subfamily G member 1)
- KIAA0319L (KIAA0319 like)
- KIF21A (kinesin family member 21A)
- KIZ (kizuna centrosomal protein)
- LMO1 (LIM domain only 1)
- LPAR1 (lysophosphatidic acid receptor 1)
- LUM (lumican)
- LYPD6 (LY6/PLAUR domain containing 6)
- MACROD1 (mono-ADP ribosylhydrolase 1)
- MAD2L1 (mitotic arrest deficient 2 like 1)
- MAP2K6 (mitogen-activated protein kinase kinase 6)
- MBNL2 (muscleblind like splicing regulator 2)
- MCC (MCC regulator of Wnt signaling pathway)
- MSRB2 (methionine sulfoxide reductase B2)
- MYH10 (myosin heavy chain 10)
- MYLK (myosin light chain kinase)
- MYO18A (myosin XVIIIA)
- NCAPG (non-SMC condensin I complex subunit G)
- NEIL3 (nei like DNA glycosylase 3)
- NELL1 (neural EGFL like 1)
- NFIB (nuclear factor I B)
- NRCAM (neuronal cell adhesion molecule)
- NRXN1 (neurexin 1)
- NUF2 (NUF2 component of NDC80 kinetochore complex)
- NXPH1 (neurexophilin 1)
- PCDH9 (protocadherin 9)
- PIM1 (Pim-1 proto-oncogene, serine/threonine kinase)
- PLK4 (polo like kinase 4)
- PLPPR4 (phospholipid phosphatase related 4)
- POLD3 (DNA polymerase delta 3, accessory subunit)
- POLE4 (DNA polymerase epsilon 4, accessory subunit)
- PPM1E (protein phosphatase, Mg2+/Mn2+ dependent 1E)
- PPP2R2B (protein phosphatase 2 regulatory subunit Bbeta)
- PRSS35 (serine protease 35)
- PTX3 (pentraxin 3)
- RAD51B (RAD51 paralog B)
- REPS1 (RALBP1 associated Eps domain containing 1)
- RGS5 (regulator of G protein signaling 5)
- RIPPLY2 (ripply transcriptional repressor 2)
- RPA3 (replication protein A3)
- RPL22L1 (ribosomal protein L22 like 1)
- RRM1 (ribonucleotide reductase catalytic subunit M1)
- SATB1 (SATB homeobox 1)
- SDC3 (syndecan 3)
- SERPINE2 (serpin family E member 2)
- SESN3 (sestrin 3)
- SH2D3C (SH2 domain containing 3C)
- SLC1A3 (solute carrier family 1 member 3)
- SMCO4 (single-pass membrane protein with coiled-coil domains 4)
- SNX6 (sorting nexin 6)
- SOCS6 (suppressor of cytokine signaling 6)
- STMN1 (stathmin 1)
- STMN2 (stathmin 2)
- TENM3 (teneurin transmembrane protein 3)
- TLCD4 (TLC domain containing 4)
- TMOD1 (tropomodulin 1)
- TMTC2 (transmembrane O-mannosyltransferase targeting cadherins 2)
- TNFAIP8 (TNF alpha induced protein 8)
- TRIM2 (tripartite motif containing 2)
- UNC5C (unc-5 netrin receptor C)
- XRCC4 (X-ray repair cross complementing 4)
